PD242479
Homo sapiens, Probes & Drugs

Targets (7):
- FBXO3 (F-box protein 3): biochemical pActivity 4.8
- FFP: biochemical pActivity 4.25
- FTL (ferritin light chain): biochemical pActivity 4.6
- KMT2A (lysine methyltransferase 2A): biochemical pActivity 4.45
- MEN1 (menin 1): biochemical pActivity 4.45
- PDE4A (phosphodiesterase 4A): biochemical pActivity 4.92
- RORC (RAR related orphan receptor C): biochemical pActivity 4.45
